# positive regulation of cellular respiration

Organism: Canis lupus familiaris
Source: Gene Ontology annotations
Aspect: biological process
Evidence codes: IEA electronic annotation

Any process that activates or increases the frequency, rate or extent of cellular respiration.

Genes annotated directly: involved in, IEA (5):
IFNAR1, IFNLR1, IL10RB, OPN3, PRELID1

Further genes annotated to more specific terms (4):
ISCU, NUPR1, SIRT3, VCP

Identifier: GO:1901857
Synonyms: activation of oxidative metabolic process; activation of oxidative metabolism; positive regulation of oxidative metabolic process; positive regulation of oxidative metabolism; up regulation of cellular respiration; up regulation of oxidative metabolic process
Parent terms: is a positive regulation of metabolic process; is a regulation of cellular respiration
Regulates: positively regulates cellular respiration
Child terms with annotated genes: positive regulation of mitochondrial electron transport, NADH to ubiquinone (1); positive regulation of oxidative phosphorylation (3)
